Compounds and their targets, DrugCentral
Organism: Homo sapiens
Each line gives the genes, then the name.

MMP9 (pIC50 5.283; enzyme) -> busulfan
MMP9 (pIC50 5.4; enzyme); SSTR4 (pIC50 4.3; gpcr) -> cefradine
MMP9 (pIC50 6.255; enzyme); POLA2 (enzyme) -> dacarbazine
MOCS1 (mechanism of action; enzyme) -> fosdenopterin
MPL (agonist; mechanism of action; membrane receptor) -> romiplostim
MPL (agonist; mechanism of action; pEC50 7.076; membrane receptor) -> lusutrombopag
MPL (agonist; mechanism of action; pEC50 8.481; membrane receptor) -> avatrombopag
MPO (pIC50 6.34; enzyme) -> ftivazide
MS4A1 (antibody binding; mechanism of action; pKd 7.854; surface antigen) -> ibritumomab tiuxetan
MS4A1 (antibody binding; mechanism of action; pKd 8.51; surface antigen) -> rituximab
MS4A1 (antibody binding; mechanism of action; pKd 9.08; surface antigen) -> ocrelizumab
MS4A1 (antibody binding; mechanism of action; pKd 9.92; surface antigen) -> ofatumumab
MS4A1 (antibody binding; mechanism of action; surface antigen) -> obinutuzumab
MTNR1A (agonist; mechanism of action; pKi 10.9; gpcr); MTNR1B (agonist; mechanism of action; pKi 10.39; gpcr) -> ramelteon
MTNR1A (agonist; mechanism of action; pKi 9.45; gpcr); MTNR1B (agonist; mechanism of action; pKi 9.8; gpcr) -> tasimelteon
MTNR1A (pKi 9.538; gpcr) -> malathion
MTOR (inhibitor; mechanism of action; pIC50 9.699; kinase) -> ridaforolimus
MTTP (inhibitor; mechanism of action; pIC50 8.097; cytosolic other) -> lomitapide
NAMPT (pKd 3.64; enzyme); ABCC8 (opener; mechanism of action; pEC50 4.63; ion channel); KCNJ11 (opener; mechanism of action; pEC50 4.63; ion channel) -> diazoxide
NAPRT (pKi 9; enzyme) -> acetanilide
NAPRT (pKi 9; enzyme); TRPA1 (blocker; mechanism of action; pIC50 3.081; ion channel) -> phenazone
NEU2 (pKi 4.25; enzyme) -> peramivir
NEU3 (pIC50 5.17; enzyme); NEU2 (pKi 4.77; enzyme); NEU4 (pKi 4.58; enzyme) -> zanamivir
NFKB1 (pIC50 5.38; cytosolic other); JUN (pIC50 5.14; transcription factor) -> cyclovalone
NISCH (pKi 8.7; membrane receptor) -> fenoxazoline
NISCH (pKi 9.2; membrane receptor) -> metizoline
NOD2 (activator; mechanism of action; cytosolic other) -> mifamurtide
NOS1 (pKd 5.95; enzyme); PAH (activator; mechanism of action; pKi 5.4; enzyme) -> sapropterin
NOS2 (inhibitor; pIC50 7.4; enzyme) -> aminopicoline
NOS2 (pKd 5.15; enzyme) -> arginine glutamate
NOS2 (pKd 5.15; enzyme); GPRC6A (agonist; pEC50 4.4; gpcr) -> arginine hydrochloride
NPC1L1 (antagonist; mechanism of action; pKd 6.66; membrane other) -> ezetimibe
NPR1 (agonist; mechanism of action; enzyme) -> nesiritide
NPR1 (pEC50 10; enzyme) -> carperitide
NQO1 (pIC50 4.6; enzyme) -> bisantrene
NQO2 (pIC50 6.36; enzyme) -> aminoacridine
NR1H4 (pEC50 4.35; nuclear hormone receptor); GPBAR1 (agonist; pEC50 5; gpcr) -> cholic acid
NR1I2 (pEC50 5.21; nuclear hormone receptor); NR1H4 (pIC50 4.86; nuclear hormone receptor) -> flutrimazole
NR1I2 (pEC50 5.66; nuclear hormone receptor) -> rifaximin
NR1I2 (pEC50 6.6; nuclear hormone receptor) -> pleconaril
